Slamf7
Mus musculus, miEAA, miRTarBase mature

microRNAs (8):
mmu-miR-329-3p, mmu-miR-362-3p, mmu-miR-466f-3p, mmu-miR-466i-3p, mmu-miR-466q, mmu-miR-467f, mmu-miR-669c-3p, mmu-miR-6973a-3p
